myofibrillar myopathy 11
Danio rerio, Alliance of Genome Resources disease annotations

A myofibrillar myopathy that is characterized by onset of slowly progressive proximal muscle weakness in the first decade of life and that has material basis in homozygous or compound heterozygous mutation in the UNC45B gene on chromosome 17q11.

Identifier: DOID:0081338
Synonyms: congenital myopathy with eccentric cores; MFM11
Parent terms: is a myofibrillar myopathy
Evidence codes: IEA electronic annotation

Associated genes (1):
- unc45b (unc-45 myosin chaperone B): implicated via orthology, IEA based on UNC45B (Hsa)
